ITGA11 (Homo sapiens): relations recorded in curated interaction databases

ITGA11 interacts with IQCB1 (IntAct/BioGRID) [PMID 21565611]; ITGB1 (BIND/HPRD) [PMID 10464311, 10486209]; TGOLN2 (BioGRID) [PMID 35696571].
ITGA11 is in a complex with COL1A1 (CORUM) [PMID 10464311]; ITGB1 (IntAct/CORUM) [PMID 10464311, 12297042, 14681455, 19693543].